# Cholestasis, progressive familial intrahepatic 1

Organism: Homo sapiens
Source: DisGeNET, all sources
Class: Disease or Syndrome

Score 0.3 or more (4):
ATP8B1, ABCB4, ABCB11, MYO5B

Score below 0.1, mostly text-mined (34):
GGTLC1, LOC102724197, GGT1, NR1H4, GGTLC5P, GGTLC3, GGT2P, GGTLC4P, JAG1, SLC10A2, TJP2, ABCC4, ABO, APOE, ABCC2, DNAH8, EDN1, NAGLU, ABCB1, SERPINA1, SCN7A, ABCC3, XPR1, ABCG2, FGF19,
SLC25A13, OGA, IMMT, NBAS, CDC50A, KLHL1, HSD3B7, ATP11C, SYCE1L

UMLS: C4551898
